cellular response to unfolded protein (GO:0034620)
Caenorhabditis elegans, WormEnrichr library GO Biological Process GeneRIF

Set type: genes linked to the term through PubMed papers that mention both

Genes (70):
rnf-121 glr-2 miro-1 daf-16 jmjd-3.1 dlk-1 mir-233 apy-1 dnj-27 agl-1 jamp-1 abu-11 xbp-1 sel-11 slc-25A37 glr-5 cox-5B hsp-4 pept-1 hif-1 gas-1 atfs-1 fmo-2 hsp-3 spg-7
daf-7 glr-1 pek-1 nduf-7 hlh-30 cdc-48.1 crt-1 hpl-2 ufd-2 tdp-1 rtcb-1 pgp-3 isp-1 gcn-2 unc-6 hut-1 daf-12 pmk-3 F33D11.1 ced-1 erl-1 sir-2.1 pat-3 nuo-6 cpl-1
mev-1 tald-1 jmjd-1.2 nlp-29 unc-45 mdt-15 chn-1 fahd-1 daf-28 stim-1 clpp-1 ire-1 haf-1 arrd-1 atf-4 clk-1 sek-3 octr-1 sqrd-1 skn-1
